# ATP2B1-AS1 (ATP2B1 antisense RNA 1)

Organism: Homo sapiens
Source: LncTarD

Positively regulated targets (1):
- ZC3H12A (zinc finger CCCH-type containing 12A): Gastric cancer, ceRNA(miR-425-3p), immune evasion(+);cell invasion(+);apoptosis process(-);cytotoxicity(-); PMID 33756228

Negatively regulated targets (1):
- MIR4729 (microRNA 4729): Diabetic retinopathy, sponge, cell proliferation(-);cell migration(-);angiogenesis(-);cell permeability(-); PMID 34935307
